# UBTF (upstream binding transcription factor) (part 1 of 4)

Organism: Homo sapiens
Source: TFLink, small- and large-scale evidence

Targets (11730):
A1BG, AAAS, AACS, AADAT, AAGAB, AAK1, AAMDC, AAMP, AANAT, AAR2, AARD, AARS1, AARS2, AARSD1, AASDH, ABAT, ABCA2, ABCA3, ABCA5, ABCA7, ABCB10, ABCB6, ABCB9, ABCC11, ABCC3,
ABCC4, ABCC5, ABCC6, ABCD1, ABCD3, ABCD4, ABCF1, ABCF2, ABCF3, ABCG1, ABCG4, ABHD1, ABHD10, ABHD11, ABHD12, ABHD12B, ABHD13, ABHD14A, ABHD14A-ACY1, ABHD14B, ABHD15, ABHD16A, ABHD17A, ABHD17B, ABHD17C,
ABHD18, ABHD2, ABHD3, ABHD5, ABHD6, ABHD8, ABI1, ABI2, ABITRAM, ABL1, ABL2, ABLIM1, ABLIM3, ABR, ABRAXAS2, ABT1, ABTB1, ABTB2, ABTB3, ACAA1, ACAA2, ACACA, ACAD10, ACAD11, ACAD8,
ACAD9, ACADL, ACADM, ACADSB, ACAN, ACAP2, ACAP3, ACAT1, ACAT2, ACBD3, ACBD4, ACBD5, ACBD6, ACBD7, ACCS, ACD, ACE, ACER2, ACER3, ACHE, ACIN1, ACKR2, ACLY, ACO1, ACOT11,
ACOT12, ACOT13, ACOT7, ACOT8, ACOT9, ACOX1, ACOX3, ACOXL, ACP1, ACP2, ACP6, ACP7, ACSF2, ACSF3, ACSL1, ACSL3, ACSL4, ACSL6, ACSS3, ACTB, ACTG1, ACTL6A, ACTMAP, ACTN1, ACTN2,
ACTN3, ACTN4, ACTR10, ACTR1A, ACTR1B, ACTR2, ACTR3, ACTR3B, ACTR3C, ACTR5, ACTR8, ACTRT3, ACVR1, ACVR1B, ACVR1C, ACVR2A, ACVR2B, ACVRL1, ACY1, ACYP1, ACYP2, ADA, ADAM10, ADAM11, ADAM12,
ADAM15, ADAM17, ADAM19, ADAM22, ADAM8, ADAM9, ADAMTS1, ADAMTS12, ADAMTS14, ADAMTS15, ADAMTS16, ADAMTS17, ADAMTS19, ADAMTS2, ADAMTS3, ADAMTS5, ADAMTS6, ADAMTS7, ADAMTS9, ADAMTSL3, ADAMTSL4, ADAP1, ADAP2, ADAR, ADARB1,
ADARB2, ADAT1, ADAT2, ADAT3, ADCK1, ADCK2, ADCK5, ADCY1, ADCY3, ADCY6, ADCY7, ADCY8, ADCY9, ADCYAP1, ADD1, ADD2, ADD3, ADGRA2, ADGRA3, ADGRB1, ADGRB2, ADGRB3, ADGRD1, ADGRE2, ADGRE3,
ADGRE5, ADGRF3, ADGRG1, ADGRG3, ADGRG6, ADGRL1, ADGRL2, ADGRL3, ADGRV1, ADH5, ADHFE1, ADI1, ADIPOR1, ADISSP, ADK, ADM, ADM2, ADNP, ADO, ADORA2A, ADORA2B, ADPGK, ADPRH, ADPRM, ADPRS,
ADRA1B, ADRA1D, ADRA2A, ADRA2B, ADRA2C, ADRB1, ADRM1, ADSL, ADSS1, AEBP2, AFDN, AFF1, AFF4, AFG1L, AFG2A, AFG2B, AFG3L2, AFTPH, AGA, AGAP1, AGAP2, AGAP3, AGBL2, AGBL3, AGBL5,
AGFG1, AGFG2, AGK, AGL, AGO1, AGO2, AGO3, AGO4, AGPAT1, AGPAT2, AGPAT3, AGPAT4, AGPAT5, AGPS, AGR3, AGRN, AGTPBP1, AGTR1, AHCTF1, AHCY, AHCYL1, AHCYL2, AHDC1, AHI1, AHNAK,
AHNAK2, AHSA1, AHSA2P, AIF1L, AIFM1, AIFM2, AIG1, AIMP1, AIMP2, AIP, AIRE, AIRIM, AJAP1, AJM1, AJUBA, AK1, AK2, AK3, AK4, AK5, AK6, AK7, AK9, AKAP1, AKAP10,
AKAP12, AKAP13, AKAP19, AKAP3, AKAP5, AKAP7, AKAP8, AKAP8L, AKAP9, AKIRIN1, AKIRIN2, AKNA, AKNAD1, AKR1A1, AKR1D1, AKR7A2, AKT1, AKT1S1, AKT3, ALAD, ALAS1, ALCAM, ALDH16A1, ALDH18A1, ALDH1A2,
ALDH1A3, ALDH1B1, ALDH1L1, ALDH1L2, ALDH2, ALDH3A2, ALDH3B1, ALDH4A1, ALDH5A1, ALDH6A1, ALDOA, ALDOC, ALG1, ALG10, ALG10B, ALG11, ALG12, ALG13, ALG14, ALG2, ALG3, ALG5, ALG6, ALG8, ALG9,
ALKAL1, ALKAL2, ALKBH1, ALKBH3, ALKBH4, ALKBH5, ALKBH6, ALKBH7, ALMS1, ALOX12B, ALOX15, ALOX5, ALOXE3, ALPL, ALS2, ALS2CL, ALX4, ALYREF, AMACR, AMBRA1, AMD1, AMDHD1, AMDHD2, AMER1, AMER3,
AMFR, AMH, AMIGO1, AMIGO2, AMIGO3, AMMECR1, AMMECR1L, AMN, AMN1, AMOTL2, AMPD3, AMPH, AMZ2, ANAPC10, ANAPC11, ANAPC13, ANAPC15, ANAPC16, ANAPC2, ANAPC5, ANAPC7, ANG, ANGEL1, ANGEL2, ANGPTL2,
ANGPTL4, ANGPTL6, ANK1, ANK2, ANK3, ANKAR, ANKDD1A, ANKEF1, ANKFY1, ANKH, ANKHD1, ANKHD1-EIF4EBP3, ANKIB1, ANKK1, ANKLE2, ANKMY1, ANKMY2, ANKRA2, ANKRD10, ANKRD11, ANKRD12, ANKRD13A, ANKRD13B, ANKRD13C, ANKRD13C-DT,
ANKRD13D, ANKRD16, ANKRD17, ANKRD18A, ANKRD18B, ANKRD2, ANKRD20A2P, ANKRD23, ANKRD24, ANKRD26, ANKRD28, ANKRD29, ANKRD31, ANKRD33B, ANKRD34A, ANKRD34B, ANKRD36, ANKRD36B, ANKRD36C, ANKRD37, ANKRD39, ANKRD40, ANKRD42, ANKRD44, ANKRD45,
ANKRD46, ANKRD49, ANKRD50, ANKRD52, ANKRD53, ANKRD54, ANKRD6, ANKRD63, ANKRD7, ANKRD9, ANKS1A, ANKS1B, ANKS3, ANKS6, ANKZF1, ANLN, ANO10, ANO2, ANO4, ANO6, ANO7, ANO8, ANO9, ANP32A, ANP32B,
ANP32E, ANPEP, ANTKMT, ANTXR2, ANTXRL, ANXA11, ANXA2, ANXA2R, ANXA3, ANXA4, ANXA5, ANXA6, ANXA7, ANXA8, AOPEP, AP1AR, AP1G1, AP1G2, AP1M1, AP1S2, AP1S3, AP2A1, AP2A2, AP2B1, AP2M1,
AP2S1, AP3B1, AP3B2, AP3D1, AP3M1, AP3M2, AP3S1, AP3S2, AP4B1, AP4E1, AP4M1, AP4S1, AP5B1, AP5M1, AP5S1, AP5Z1, APAF1, APBA1, APBA2, APBA3, APBB1, APBB2, APBB3, APC, APC2,
APCDD1, APEH, APEX1, APH1A, APH1B, API5, APIP, APLF, APLN, APLP1, APLP2, APMAP, APOBEC3C, APOBEC3D, APOBEC3F, APOBEC3H, APOC2, APOE, APOLD1, APOO, APOOL, APPBP2, APPL1, APPL2, APRT,
APTX, AQP10, AQP11, AQP3, AQP5, AQP6, AQR, ARAP1, ARAP2, ARAP3, ARB2A, ARC, ARCN1, AREG, AREL1, ARF1, ARF3, ARF5, ARF6, ARFGAP1, ARFGAP2, ARFGAP3, ARFGEF1, ARFGEF2, ARFGEF3,
ARFIP1, ARFIP2, ARFRP1, ARG2, ARGLU1, ARHGAP1, ARHGAP10, ARHGAP11B, ARHGAP12, ARHGAP17, ARHGAP18, ARHGAP19, ARHGAP20, ARHGAP21, ARHGAP22, ARHGAP23, ARHGAP24, ARHGAP26, ARHGAP27, ARHGAP28, ARHGAP30, ARHGAP31, ARHGAP32, ARHGAP4, ARHGAP40,
ARHGAP42, ARHGAP44, ARHGAP45, ARHGAP5, ARHGAP6, ARHGAP9, ARHGDIA, ARHGDIB, ARHGEF1, ARHGEF10, ARHGEF11, ARHGEF12, ARHGEF16, ARHGEF17, ARHGEF18, ARHGEF19, ARHGEF2, ARHGEF28, ARHGEF3, ARHGEF37, ARHGEF39, ARHGEF4, ARHGEF40, ARHGEF6, ARHGEF7,
ARID1A, ARID1B, ARID2, ARID3A, ARID3B, ARID3C, ARID4A, ARID4B, ARID5A, ARID5B, ARIH1, ARIH2, ARIH2OS, ARK2N, ARL1, ARL10, ARL13B, ARL14EP, ARL15, ARL16, ARL2, ARL2-SNX15, ARL2BP, ARL3, ARL4A,
ARL4C, ARL4D, ARL5A, ARL5B, ARL6IP1, ARL6IP4, ARL6IP5, ARL6IP6, ARL8A, ARL8B, ARMC1, ARMC10, ARMC12, ARMC2, ARMC5, ARMC6, ARMC7, ARMC8, ARMCX1, ARMCX4, ARMH3, ARMH4, ARNT, ARPC1A, ARPC1B,
ARPC2, ARPC3, ARPC4, ARPC4-TTLL3, ARPC5, ARPC5L, ARPIN, ARPP19, ARRB1, ARRB2, ARRDC1, ARRDC2, ARRDC3, ARRDC4, ARSA, ARSD, ARSG, ARSK, ART3, ART5, ARV1, ARVCF, ARX, ASAH1, ASAH2B,
ASAP1, ASAP2, ASAP3, ASB1, ASB13, ASB16, ASB3, ASB6, ASB7, ASB8, ASCC2, ASCC3, ASF1A, ASF1B, ASGR1, ASH1L, ASH2L, ASIC1, ASIC2, ASIC3, ASL, ASMTL, ASNS, ASPH, ASPHD1,
ASPHD2, ASPNAT, ASPSCR1, ASRGL1, ASS1, ASTE1, ASXL1, ASXL2, ATAD1, ATAD2, ATAD2B, ATAD3A, ATAD3B, ATAD5, ATAT1, ATF1, ATF2, ATF3, ATF4, ATF6, ATF6B, ATF7, ATF7-NPFF, ATF7IP2, ATG10,
ATG12, ATG13, ATG14, ATG16L1, ATG16L2, ATG2A, ATG2B, ATG3, ATG4A, ATG4B, ATG4C, ATG4D, ATG5, ATG7, ATG9A, ATG9B, ATIC, ATL1, ATL2, ATM, ATMIN, ATN1, ATOH8, ATOSA, ATOSB,
ATOX1, ATP10B, ATP10D, ATP11A, ATP11B, ATP13A1, ATP13A2, ATP13A3, ATP13A4, ATP1A1, ATP1A3, ATP1B1, ATP1B3, ATP23, ATP2A1, ATP2A2, ATP2A3, ATP2B1, ATP2B4, ATP2C1, ATP5F1A, ATP5F1B, ATP5F1D, ATP5F1E, ATP5IF1,
ATP5MC1, ATP5MC2, ATP5ME, ATP5MF, ATP5MF-PTCD1, ATP5MG, ATP5MK, ATP5PB, ATP5PD, ATP5PF, ATP5PO, ATP6AP1, ATP6AP1L, ATP6AP2, ATP6V0A1, ATP6V0A2, ATP6V0C, ATP6V0D1, ATP6V0E2, ATP6V1A, ATP6V1B2, ATP6V1C1, ATP6V1C2, ATP6V1D, ATP6V1E1,
ATP6V1E2, ATP6V1F, ATP6V1G1, ATP6V1G2, ATP6V1G2-DDX39B, ATP6V1H, ATP7B, ATP8A1, ATP8A2, ATP8B1, ATP8B2, ATP8B3, ATP9A, ATP9B, ATPAF1, ATPAF2, ATPSCKMT, ATR, ATRAID, ATRIP, ATRN, ATRNL1, ATRX, ATXN1, ATXN1L,
ATXN2, ATXN2L, ATXN7, ATXN7L1, ATXN7L3, ATXN7L3B, AUH, AUNIP, AUP1, AURKA, AURKAIP1, AURKB, AUTS2, AVEN, AVL9, AVPI1, AVPR1A, AVPR1B, AVPR2, AXDND1, AXIN1, AXL, AZI2, AZIN1, AZIN2,
AZU1, B2M, B3GALNT1, B3GALNT2, B3GALT4, B3GALT6, B3GAT2, B3GAT3, B3GLCT, B3GNT2, B3GNT3, B3GNT5, B4GALNT1, B4GALNT2, B4GALNT3, B4GALNT4, B4GALT1, B4GALT3, B4GALT4, B4GALT5, B4GALT6, B4GALT7, B4GAT1, B9D1, B9D2,
BAALC, BACE2, BACH2, BAD, BAG1, BAG2, BAG3, BAG4, BAG5, BAG6, BAHCC1, BAHD1, BAIAP2, BAIAP2L1, BAIAP2L2, BAK1, BAMBI, BANF1, BANK1, BANP, BAP1, BAP18, BARD1, BARHL1, BASP1,
BATF2, BATF3, BAX, BAZ1A, BAZ1B, BAZ2A, BAZ2B, BBC3, BBIP1, BBLN, BBOF1, BBS1, BBS10, BBS12, BBS2, BBS4, BBS7, BBS9, BBX, BCAM, BCAP29, BCAP31, BCAR1, BCAR3, BCAS2,
BCAS4, BCAT1, BCAT2, BCCIP, BCDIN3D, BCKDHB, BCKDK, BCL10, BCL11A, BCL2, BCL2L1, BCL2L11, BCL2L12, BCL2L13, BCL2L2, BCL3, BCL6, BCL6B, BCL7A, BCL7B, BCL7C, BCL9, BCL9L, BCLAF1, BCOR,
BCR, BCS1L, BDH1, BDKRB2, BDNF, BDP1, BEAN1, BECN1, BEGAIN, BEND3, BEND6, BEND7, BEST1, BEST3, BET1, BET1L, BEX3, BEX4, BFAR, BFSP1, BGLAP, BHLHA9, BHLHE40, BHLHE41, BHMT2,
BICD1, BICD2, BICDL1, BICRA, BICRAL, BIN1, BIRC2, BIRC5, BIRC6, BIVM, BIVM-ERCC5, BKGD, BLCAP, BLM, BLMH, BLOC1S1, BLOC1S2, BLOC1S3, BLOC1S6, BLTP1, BLTP2, BLTP3A, BLTP3B, BLVRA, BLVRB,
BLZF1, BMAL1, BMAL2, BMERB1, BMF, BMI1, BMP1, BMP2K, BMP4, BMP6, BMP8A, BMP8B, BMPER, BMPR1A, BMPR2, BMS1, BNC1, BNC2, BNIP1, BNIP2, BNIP3, BNIP3L, BOC, BOD1, BOD1L1,
BOK, BOLA1, BOLA3, BOLL, BOP1, BORA, BORCS5, BORCS7, BORCS7-ASMT, BORCS8, BPGM, BPHL, BPIFB4, BPNT2, BPTF, BRAF, BRAP, BRAT1, BRCA1, BRCA2, BRCC3, BRD1, BRD10, BRD2, BRD3,
BRD3OS, BRD4, BRD8, BRD9, BRF1, BRF2, BRI3, BRI3BP, BRICD5, BRINP1, BRINP3, BRIP1, BRIX1, BRK1, BRME1, BRMS1, BRMS1L, BROX, BRPF1, BRPF3, BRSK1, BRSK2, BRWD1, BRWD3, BSCL2,
BSDC1, BSG, BSN, BSND, BST1, BSX, BTBD1, BTBD10, BTBD19, BTBD2, BTBD3, BTBD6, BTBD7, BTF3, BTF3L4, BTG1, BTG2, BTG3, BTG4, BTN2A1, BTNL9, BTRC, BUB1, BUB3, BUD13,
BUD23, BUD31, BYSL, BZW1, BZW2, C10orf143, C10orf67, C10orf71, C11orf21, C11orf24, C11orf65, C11orf68, C11orf71, C11orf91, C11orf96, C11orf97, C12orf42, C12orf43, C12orf57, C12orf60, C12orf76, C14orf119, C14orf180, C14orf93, C15orf40,
C15orf61, C15orf62, C16orf46, C16orf86, C16orf95, C17orf113, C17orf75, C18orf21, C18orf32, C18orf54, C19orf12, C19orf25, C19orf33, C19orf38, C19orf44, C19orf47, C19orf48P, C19orf53, C19orf73, C1GALT1C1, C1GALT1C1L, C1orf122, C1orf159, C1orf167, C1orf174,
C1orf198, C1orf21, C1orf216, C1orf232, C1orf35, C1orf50, C1orf52, C1orf53, C1orf56, C1orf74, C1QBP, C1QL1, C1QL3, C1QL4, C1QTNF1, C1QTNF2, C1QTNF6, C1QTNF8, C1R, C1RL, C1S, C2, C20orf144, C20orf203, C20orf96,
C21orf58, C21orf91, C22orf46P, C2CD2, C2CD2L, C2CD3, C2CD4C, C2CD5, C2orf15, C2orf42, C2orf68, C2orf69, C2orf76, C2orf81, C2orf92, C3orf18, C3orf38, C3orf52, C3orf80, C3orf86P, C4orf33, C4orf36, C4orf46, C4orf50, C5orf15,
C5orf22, C5orf24, C5orf34, C5orf47, C5orf52, C5orf63, C6orf120, C6orf132, C6orf136, C6orf141, C6orf47, C6orf52, C6orf62, C7orf25, C7orf57, C8G, C8orf33, C8orf34, C8orf44, C8orf58, C8orf74, C8orf76, C8orf82, C8orf88, C9,
C9orf40, C9orf43, C9orf78, C9orf85, CA10, CA11, CA12, CA13, CA2, CA3, CA4, CA8, CA9, CAAP1, CAB39, CAB39L, CABCOCO1, CABIN1, CABLES1, CABLES2, CABP1, CABP2, CABP7, CABYR, CACHD1,
CACNA1A, CACNA1C, CACNA1G, CACNA1H, CACNA1S, CACNA2D1, CACNA2D3, CACNB1, CACNB2, CACNB3, CACNG2, CACTIN, CACUL1, CACYBP, CAD, CADM1, CADM2, CADPS2, CAGE1, CALCOCO2, CALD1, CALHM6, CALM1, CALM2, CALM3,
CALML4, CALN1, CALR, CALR3, CALU, CAMK1, CAMK1D, CAMK2B, CAMK2D, CAMK2G, CAMK2N1, CAMKK2, CAMKMT, CAMKV, CAMLG, CAMSAP1, CAMSAP2, CAMTA1, CAMTA2, CAND1, CANX, CAP1, CAP2, CAPG, CAPN1,
CAPN10, CAPN12, CAPN14, CAPN15, CAPN2, CAPN5, CAPN7, CAPNS1, CAPRIN1, CAPRIN2, CAPS2, CAPZA1, CAPZA2, CAPZB, CARD10, CARD11, CARD14, CARD19, CARD8, CARD9, CARF, CARHSP1, CARINH, CARM1, CARMIL1,
CARMIL2, CARNMT1, CARS1, CARS2, CASC3, CASD1, CASK, CASKIN1, CASKIN2, CASP2, CASP3, CASP4, CASP6, CASP7, CASP8, CASP9, CASS4, CAST, CASTOR1, CASTOR3P, CASZ1, CAT, CATIP, CATSPER4, CATSPERB,
CATSPERD, CATSPERE, CATSPERG, CATSPERQ, CAV1, CAV2, CAVIN1, CAVIN2, CAVIN3, CBARP, CBFA2T2, CBFA2T3, CBFB, CBL, CBLB, CBLL1, CBLN3, CBR4, CBX1, CBX2, CBX3, CBX4, CBX5, CBX6, CBX7,
CBX8, CBY1, CC2D1A, CC2D1B, CC2D2A, CC2D2B, CCAR1, CCAR2, CCBE1, CCDC102A, CCDC102B, CCDC106, CCDC107, CCDC110, CCDC112, CCDC116, CCDC117, CCDC12, CCDC121, CCDC125, CCDC126, CCDC127, CCDC13, CCDC134, CCDC136,
CCDC138, CCDC14, CCDC142, CCDC148, CCDC15, CCDC150, CCDC152, CCDC157, CCDC159, CCDC163, CCDC169, CCDC170, CCDC171, CCDC174, CCDC175, CCDC177, CCDC178, CCDC18, CCDC180, CCDC184, CCDC187, CCDC24, CCDC25, CCDC28B, CCDC3,
CCDC32, CCDC34, CCDC38, CCDC39, CCDC40, CCDC42, CCDC43, CCDC47, CCDC51, CCDC57, CCDC59, CCDC6, CCDC62, CCDC63, CCDC66, CCDC69, CCDC7, CCDC71L, CCDC74A, CCDC74B, CCDC77, CCDC78, CCDC8, CCDC82, CCDC83,
CCDC85A, CCDC85B, CCDC85C, CCDC86, CCDC87, CCDC88A, CCDC88B, CCDC88C, CCDC89, CCDC91, CCDC92, CCDC93, CCDC97, CCDC9B, CCHCR1, CCL27, CCM2, CCN1, CCN5, CCNA1, CCNB1, CCNB1IP1, CCNC, CCND1, CCND2,
CCND3, CCNE1, CCNE2, CCNF, CCNG1, CCNG2, CCNH, CCNI, CCNI2, CCNJ, CCNJL, CCNK, CCNL1, CCNL2, CCNO, CCNP, CCNT1, CCNT2, CCNY, CCNYL1, CCP110, CCPG1, CCR10, CCRL2, CCS,
CCSAP, CCSER2, CCT2, CCT3, CCT4, CCT5, CCT6A, CCT6B, CCT7, CCT8, CD151, CD164, CD1E, CD200, CD24, CD274, CD276, CD2AP, CD2BP2, CD300A, CD33, CD3D, CD3G, CD46, CD55,
CD58, CD59, CD6, CD63, CD72, CD74, CD80, CD81, CD82, CD8A, CD9, CD99, CD99L2, CDADC1, CDAN1, CDC123, CDC14A, CDC14B, CDC16, CDC20, CDC20B, CDC25A, CDC25B, CDC25C, CDC26,
CDC27, CDC34, CDC37, CDC37L1, CDC40, CDC42, CDC42BPA, CDC42BPB, CDC42BPG, CDC42EP1, CDC42EP2, CDC42EP3, CDC42EP4, CDC42SE1, CDC42SE2, CDC45, CDC50A, CDC6, CDC7, CDC73, CDCA2, CDCA3, CDCA4, CDCA5, CDCA7,
CDCA7L, CDCA8, CDCP1, CDH1, CDH11, CDH13, CDH15, CDH18, CDH22, CDH23, CDH24, CDH3, CDH8, CDHR1, CDHR2, CDHR3, CDIN1, CDIPT, CDK1, CDK10, CDK11A, CDK11B, CDK13, CDK16, CDK17,
CDK18, CDK19, CDK2, CDK4, CDK5, CDK5R1, CDK5R2, CDK5RAP1, CDK5RAP2, CDK5RAP3, CDK6, CDK7, CDK8, CDK9, CDKAL1, CDKL1, CDKL2, CDKL3, CDKN1A, CDKN1B, CDKN1C, CDKN2A, CDKN2AIP, CDKN2B, CDKN2C,
CDKN2D, CDKN3, CDNF, CDPF1, CDR2, CDR2L, CDS1, CDS2, CDT1, CDV3, CDYL, CDYL2, CEACAM5, CEACAM7, CEBPA, CEBPB, CEBPD, CEBPE, CEBPG, CEBPZ, CECR2, CELF1, CELSR1, CELSR2, CELSR3,
CEMIP, CEMIP2, CEMP1, CENATAC, CENPA, CENPB, CENPBD1P, CENPC, CENPE, CENPF, CENPH, CENPK, CENPL, CENPM, CENPN, CENPO, CENPP, CENPS, CENPS-CORT, CENPT, CENPU, CENPV, CENPW, CENPX, CEP104,
CEP112, CEP120, CEP128, CEP131, CEP135, CEP162, CEP170, CEP170B, CEP19, CEP192, CEP250, CEP290, CEP295, CEP350, CEP43, CEP55, CEP57, CEP57L1, CEP63, CEP68, CEP70, CEP72, CEP76, CEP78, CEP83,
CEP85, CEP89, CEP95, CEPT1, CERK, CERS2, CERS4, CERS5, CERS6, CERT1, CES2, CES3, CETN1, CETN3, CFAP119, CFAP184, CFAP20, CFAP206, CFAP20DC, CFAP210, CFAP221, CFAP276, CFAP298, CFAP298-TCP10L, CFAP300,
CFAP36, CFAP410, CFAP418, CFAP43, CFAP45, CFAP52, CFAP57, CFAP58, CFAP61, CFAP68, CFAP69, CFAP70, CFAP73, CFAP74, CFAP77, CFAP96, CFAP97, CFAP97D1, CFAP99, CFB, CFDP1, CFL1, CFL2, CFLAR, CGAS,
CGB7, CGGBP1, CGN, CGNL1, CGRRF1, CH25H, CHAC1, CHAC2, CHAF1A, CHAF1B, CHAMP1, CHCHD1, CHCHD10, CHCHD2, CHCHD3, CHCHD4, CHCHD5, CHCHD6, CHCHD7, CHCT1, CHD1, CHD1L, CHD2, CHD4, CHD6,
CHD7, CHD8, CHD9, CHDH, CHEK1, CHERP, CHFR, CHGB, CHIC2, CHID1, CHIT1, CHKA, CHKB, CHKB-CPT1B, CHL1, CHM, CHML, CHMP1A, CHMP1B, CHMP2A, CHMP2B, CHMP3, CHMP4A, CHMP4B, CHMP4C,
CHMP5, CHMP6, CHMP7, CHN1, CHN2, CHP1, CHP2, CHPF, CHPF2, CHPT1, CHRAC1, CHRD, CHRDL1, CHRM1, CHRM3, CHRNA3, CHRNA4, CHRNA5, CHRND, CHST1, CHST10, CHST12, CHST13, CHST14, CHST15,
CHST2, CHST3, CHST6, CHST8, CHSY1, CHTF18, CHTF8, CHUK, CIAO1, CIAO2A, CIAO2B, CIAO3, CIAPIN1, CIART, CIB1, CIB2, CIDEA, CIDEB, CILK1, CIMAP1B, CIMAP1C, CIMAP1D, CIMAP3, CIMIP6, CINP,
CIPC, CIRBP, CIRSR, CISD1, CISD2, CISD3, CISH, CIT, CITED1, CITED2, CITED4, CIZ1, CKAP2, CKAP5, CKB, CKLF, CKLF-CMTM1, CKS1B, CKS2, CLASP1, CLASP2, CLASRP, CLBA1, CLCC1, CLCF1,
CLCN2, CLCN3, CLCN4, CLCN5, CLCN6, CLCN7, CLCNKA, CLDN15, CLDN23, CLDN3, CLDN6, CLEC11A, CLEC16A, CLEC2D, CLGN, CLHC1, CLIC1, CLIC4, CLIC5, CLIC6, CLINT1, CLIP1, CLIP2, CLIP4, CLK1,
CLK2, CLK3, CLMB, CLN3, CLN5, CLN6, CLN8, CLNS1A, CLOCK, CLP1, CLPB, CLPP, CLPSL1, CLPSL2, CLPTM1, CLPTM1L, CLPX, CLSPN, CLSTN1, CLSTN2, CLSTN3, CLTA, CLTB, CLTC, CLTCL1,
CLU, CLUH, CLUL1, CLVS2, CLYBL, CMBL, CMC1, CMC2, CMC4, CMIP, CMPK1, CMPK2, CMSS1, CMTM3, CMTM4, CMTM6, CMTM7, CMTR1, CMTR2, CMYA5, CNBD2, CNDP2, CNEP1R1, CNGA1, CNGA4,
CNGB1, CNIH1, CNIH3, CNIH4, CNKSR3, CNN2, CNN3, CNNM2, CNNM3, CNNM4, CNOT1, CNOT10, CNOT11, CNOT12, CNOT2, CNOT3, CNOT4, CNOT6, CNOT6L, CNOT7, CNOT8, CNOT9, CNP, CNPPD1, CNPY1,
CNPY2, CNPY3, CNPY4, CNR1, CNRIP1, CNST, CNTD1, CNTFR, CNTN2, CNTNAP1, CNTNAP2, CNTNAP3, CNTNAP3B, CNTRL, CNTROB, COA1, COA3, COA4, COA5, COA6, COA7, COA8, COBLL1, COCH, COG1,
COG2, COG3, COG4, COG6, COG7, COG8, COIL, COL12A1, COL16A1, COL18A1, COL19A1, COL1A1, COL23A1, COL27A1, COL2A1, COL4A1, COL4A2, COL4A3, COL4A6, COL6A1, COL6A2, COL6A5, COL8A1, COL9A2, COLEC11,
COLGALT1, COLGALT2, COMMD1, COMMD10, COMMD2, COMMD3, COMMD3-BMI1, COMMD5, COMMD6, COMMD7, COMMD8, COMMD9, COMT, COMTD1, COP1, COPA, COPB1, COPB2, COPE, COPG1, COPG2, COPS2, COPS5, COPS6, COPS7A,
COPS7B, COPS8, COPZ1, COPZ2, COQ10A, COQ10B, COQ3, COQ4, COQ5, COQ6, COQ8A, COQ8B, COQ9, CORO1A, CORO1B, CORO1C, CORO2A, CORO2B, CORO6, CORO7, CORO7-PAM16, COTL1, COX10, COX14, COX15,
COX16, COX17, COX18, COX19, COX20, COX4I1, COX5A, COX5B, COX6A1, COX6B1, COX6C, COX7C, COX8A, COXFA4, CPA6, CPAP, CPD, CPE, CPEB1, CPEB2, CPEB3, CPEB4, CPED1, CPLANE1, CPLANE2,
CPLX2, CPM, CPN2, CPNE1, CPNE2, CPNE5, CPNE7, CPNE8, CPOX, CPPED1, CPQ, CPS1, CPSF1, CPSF2, CPSF3, CPSF4, CPSF4L, CPSF6, CPSF7, CPT1A, CPT2, CPTP, CPVL, CPXM1, CR1,
CR1L, CRABP2, CRACD, CRACDL, CRACR2A, CRADD, CRAMP1, CRAT, CRB2, CRBN, CREB1, CREB3, CREB3L2, CREB3L4, CREB5, CREBBP, CREBL2, CREBRF, CREBZF, CREG1, CREG2, CRELD1, CRELD2, CRHR1, CRIM1,
CRIP1, CRIP2, CRIPAK, CRIPT, CRIPTO, CRISPLD1, CRISPLD2, CRKL, CRLF1, CRLF3, CRLS1, CRNKL1, CROCC, CROT, CRPPA, CRTAP, CRTC1, CRTC2, CRTC3, CRY2, CRYBA1, CRYBA2, CRYBB3, CRYBG1, CRYBG3,
CRYL1, CRYM, CRYZ, CRYZL1, CS, CSAD, CSDE1, CSF1R, CSF2, CSF2RB, CSF3, CSGALNACT1, CSGALNACT2, CSHL1, CSK, CSKMT, CSMD1, CSNK1A1, CSNK1D, CSNK1E, CSNK1G2, CSNK1G3, CSNK2A1, CSNK2A2, CSNK2B,
CSPG4, CSPP1, CSRNP1, CSRNP2, CSRP1, CSRP2, CSTB, CSTF1, CSTF2, CSTF2T, CSTF3, CSTPP1, CT62, CTBP2, CTBS, CTC1, CTCF, CTDNEP1, CTDP1, CTDSP1, CTDSP2, CTDSPL, CTDSPL2, CTF1, CTH,
CTHRC1, CTIF, CTNNA1, CTNNA2, CTNNAL1, CTNNB1, CTNNBIP1, CTNNBL1, CTNND2, CTPS1, CTPS2, CTR9, CTSA, CTSB, CTSC, CTSH, CTSL, CTSV, CTSZ, CTTN, CTTNBP2, CTTNBP2NL, CTU1, CTU2, CUEDC1,
CUEDC2, CUL1, CUL2, CUL3, CUL4A, CUL4B, CUL5, CUL7, CUL9, CUTA, CUTC, CUX1, CWC15, CWC25, CWC27, CWF19L1, CWF19L2, CXCL12, CXCL14, CXCL16, CXCL2, CXCL3, CXCL6, CXCR4, CXCR6,
CXorf58, CXXC1, CXXC4, CXXC5, CYB561, CYB561A3, CYB561D1, CYB561D2, CYB5D1, CYB5D2, CYB5R1, CYB5R3, CYB5R4, CYB5R5, CYBA, CYBC1, CYBRD1, CYC1, CYCS, CYFIP1, CYGB, CYLD, CYP11A1, CYP1A1, CYP1B1,
CYP20A1, CYP24A1, CYP26A1, CYP26B1, CYP27A1, CYP27C1, CYP2E1, CYP2R1, CYP2S1, CYP2U1, CYP39A1, CYP46A1, CYP4F3, CYP4V2, CYREN, CYRIB, CYSRT1, CYTH1, CYTH2, CYTH3, CZIB, D2HGDH, DAAM1, DAAM2, DAB1,
DAB2, DAB2IP, DACH1, DACT1, DACT3, DAG1, DAGLA, DAGLB, DALRD3, DAND5, DAO, DAP, DAP3, DAPK1, DAPK2, DAPK3, DARS2, DAXX, DAZAP1, DAZAP2, DBF4, DBF4B, DBI, DBNDD2, DBNL,
DBP, DBT, DCAF1, DCAF11, DCAF12, DCAF13, DCAF15, DCAF16, DCAF17, DCAF4, DCAF5, DCAF6, DCAF7, DCAF8, DCAKD, DCBLD2, DCK, DCLRE1A, DCLRE1B, DCLRE1C, DCP1A, DCP1B, DCP2, DCPH1, DCTD,
DCTN1, DCTN2, DCTN4, DCTN5, DCTPP1, DCUN1D1, DCUN1D2, DCUN1D3, DCUN1D4, DCUN1D5, DCXR, DDA1, DDAH2, DDB1, DDB2, DDHD1, DDHD2, DDI2, DDIAS, DDIT3, DDIT4, DDIT4L, DDOST, DDR1, DDX1,
DDX11, DDX18, DDX19A, DDX19B, DDX23, DDX24, DDX27, DDX31, DDX39A, DDX39B, DDX3X, DDX41, DDX42, DDX46, DDX47, DDX49, DDX5, DDX50, DDX51, DDX52, DDX54, DDX55, DDX56, DDX59, DDX6,
DDX60L, DEAF1, DECR1, DECR2, DEDD, DEDD2, DEF6, DEF8, DEFB116, DEGS1, DEK, DELE1, DENND10, DENND11, DENND1A, DENND1B, DENND1C, DENND2A, DENND2B, DENND2C, DENND2D, DENND3, DENND4A, DENND4B, DENND4C,
DENND5A, DENND5B, DENND6A, DENND6B, DENR, DEPDC1, DEPDC1B, DEPDC4, DEPDC5, DEPDC7, DEPTOR, DERA, DERL1, DERL2, DERPC, DESI2, DET1, DEXI, DFFA, DFFB, DGAT1, DGCR2, DGCR6L, DGCR8, DGKA,
DGKD, DGKE, DGKH, DGKQ, DGKZ, DGLUCY, DGUOK, DHCR24, DHCR7, DHDDS, DHDH, DHFR, DHFR2, DHODH, DHPS, DHRS11, DHRS12, DHRS13, DHRS3, DHRS4, DHRS4L2, DHRS7, DHTKD1, DHX15, DHX16,
DHX29, DHX30, DHX33, DHX35, DHX36, DHX38, DHX40, DHX57, DHX8, DHX9, DIABLO, DIAPH1, DIAPH2, DIAPH3, DIDO1, DIMT1, DIP2A, DIP2B, DIP2C, DIPK1A, DIPK1B, DIPK2A, DIRAS1, DIS3, DIS3L,
DIS3L2, DISP2, DISP3, DIXDC1, DKC1, DKK1, DKKL1, DLAT, DLC1, DLD, DLEU1, DLG1, DLG2, DLG4, DLG5, DLGAP1, DLGAP4, DLK2, DLL1, DLL3, DLL4, DLST, DLX1, DLX2, DLX3,
DLX4, DLX6, DMAC2, DMAC2L, DMAP1, DMD, DMGDH, DMKN, DMPK, DMRT3, DMRTA1, DMTF1, DMTN, DMWD, DMXL1, DMXL2, DNAAF1, DNAAF10, DNAAF11, DNAAF19, DNAAF2, DNAAF5, DNAAF6, DNAAF8, DNAAF9,
DNAH10, DNAH11, DNAH14, DNAH2, DNAH3, DNAH7, DNAH8, DNAI1, DNAI3, DNAI4, DNAI7, DNAJA1, DNAJA2, DNAJA3, DNAJB1, DNAJB11, DNAJB12, DNAJB14, DNAJB2, DNAJB4, DNAJB5, DNAJB9, DNAJC1, DNAJC10, DNAJC11,
DNAJC13, DNAJC14, DNAJC16, DNAJC17, DNAJC18, DNAJC19, DNAJC2, DNAJC21, DNAJC22, DNAJC24, DNAJC25, DNAJC25-GNG10, DNAJC27, DNAJC3, DNAJC4, DNAJC5, DNAJC6, DNAJC7, DNAL1, DNAL4, DNASE1, DNASE1L2, DNASE2, DNER, DNLZ,
DNM1, DNM1L, DNM2, DNM3, DNMBP, DNMT1, DNMT3A, DNMT3B, DNPEP, DNPH1, DNTTIP1, DOC2A, DOCK11, DOCK3, DOCK4, DOCK5, DOCK7, DOCK8, DOCK9, DOHH, DOK1, DOK7, DOLK, DOLPP1, DONSON,
DOP1A, DOP1B, DOT1L, DPAGT1, DPCD, DPF1, DPF2, DPF3, DPH2, DPH3, DPH5, DPH6, DPH7, DPM1, DPM2, DPM3, DPP3, DPP4, DPP8, DPP9, DPY19L1, DPY19L2, DPY19L3, DPY19L4, DPY30,
DPYD, DPYSL2, DPYSL3, DPYSL5, DR1, DRAM1, DRAM2, DRAP1, DRAXIN, DRC10, DRC4, DRC5, DRC8, DRC9, DRD2, DRG1, DRG2, DRGX, DROSHA, DSC2, DSCC1, DSCR8, DSE, DSG2, DSG3,
DSN1, DST, DSTN, DSTYK, DTD1, DTD2, DTL, DTNB, DTNBP1, DTWD1, DTWD2, DTX1, DTX3L, DTX4, DTYMK, DUOX1, DUOX2, DUOXA1, DUS1L, DUS2, DUS3L, DUS4L, DUSP1, DUSP10, DUSP11,
DUSP12, DUSP13B, DUSP14, DUSP15, DUSP16, DUSP18, DUSP19, DUSP2, DUSP21, DUSP22, DUSP23, DUSP28, DUSP3, DUSP4, DUSP5, DUSP6, DUSP8, DUSP9, DUT, DVL1, DVL3, DXO, DYM, DYNC1H1, DYNC1I1,
DYNC1I2, DYNC1LI1, DYNC1LI2, DYNC2H1, DYNC2I1, DYNC2I2, DYNC2LI1, DYNLL1, DYNLL2, DYNLRB1, DYNLT1, DYNLT2, DYNLT2B, DYNLT4, DYNLT5, DYRK1A, DYRK2, DYRK3, DYRK4, DYSF, DZANK1, DZIP1, DZIP1L, DZIP3, E2F1,
E2F2, E2F3, E2F4, E2F5, E2F7, E2F8, E4F1, EAF1, EAF2, EAPP, EARS2, EBAG9, EBF1, EBF4, EBNA1BP2, EBPL, ECD, ECE1, ECE2, ECH1, ECHDC1, ECHDC2, ECHDC3, ECHS1, ECI1,
ECI2, ECM1, ECPAS, ECSIT, ECT2, EDARADD, EDC3, EDC4, EDDM13, EDEM1, EDEM2, EDEM3, EDF1, EDN1, EDRF1, EEA1, EED, EEF1A1, EEF1A2, EEF1AKMT2, EEF1AKMT3, EEF1AKMT4, EEF1AKMT4-ECE2, EEF1B2, EEF1D,
EEF1E1, EEF1E1-BLOC1S5, EEF1G, EEF2, EEF2K, EEF2KMT, EEFSEC, EEIG1, EEIG2, EEPD1, EFCAB11, EFCAB13, EFCAB14, EFCAB7, EFEMP1, EFEMP2, EFHB, EFHC1, EFHD1, EFHD2, EFL1, EFNA1, EFNA2, EFNA3, EFNA4,
EFNA5, EFNB1, EFNB2, EFNB3, EFR3A, EFR3B, EFS, EFTUD2, EGFLAM, EGLN1, EGLN2, EGLN3, EGR1, EGR2, EGR3, EHBP1L1, EHD1, EHD2, EHD3, EHD4, EHHADH, EHMT1, EHMT2, EI24, EID1
